Organism: Homo sapiens
Source: Rat Genome Database disease ontology annotations
Evidence codes: IAGP association of genotype and phenotype; IDA direct assay; IEP expression pattern; ISO sequence orthology; ISS sequence or structural similarity

Genes annotated directly (30):
- ADRB1 (adrenoceptor beta 1): IEP PMID:1648674
- APOB (apolipoprotein B): IAGP PMID:11903341
- BAMBI (BMP and activin membrane bound inhibitor): IEP PMID:23168040
- BMP4 (bone morphogenetic protein 4): IAGP from ClinVar PMID:25741868
- COL4A1 (collagen type IV alpha 1 chain): IAGP from ClinVar PMID:19344236
- COL9A1 (collagen type IX alpha 1 chain): IAGP from ClinVar PMID:28492532
- DMD (dystrophin): IAGP from ClinVar PMID:25741868
- EGFR (epidermal growth factor receptor): ISO PMID:10700187
- EGR1 (early growth response 1): IEP PMID:15597579
- ELN (elastin): IAGP from ClinVar PMID:10190538; IAGP PMID:11175284; IAGP from ClinVar PMID:28492532
- ENO3 (enolase 3): ISO PMID:8594891
- ESR2 (estrogen receptor 2): IEP PMID:15533858
- IDUA (alpha-L-iduronidase): IAGP from ClinVar PMID:11735025
- JARID2 (jumonji and AT-rich interaction domain containing 2): IEP PMID:18805276
- LGALS3 (galectin 3): IEP PMID:15520318
- MIR210 (microRNA 210): severity, IEP PMID:24626394
- MMP1 (matrix metallopeptidase 1): IDA PMID:15780799
- NFATC1 (nuclear factor of activated T cells 1): severity, IEP PMID:23578508
- NPPC (natriuretic peptide C): ISO PMID:17709640
- OGT (O-linked N-acetylglucosamine (GlcNAc) transferase): IEP PMID:22128088
- PPP3CB (protein phosphatase 3 catalytic subunit beta): IDA PMID:15533858
- PTPN11 (protein tyrosine phosphatase non-receptor type 11): ISO PMID:10700187
- SLC17A5 (solute carrier family 17 member 5): IAGP from ClinVar
- SP7 (Sp7 transcription factor): severity, IEP PMID:23578508
- TNF (tumor necrosis factor): ISS from MouseDO
- TNFRSF11B (TNF receptor superfamily member 11b): IEP PMID:20211333
- TRIO (trio Rho guanine nucleotide exchange factor): IAGP from ClinVar PMID:25741868
- TTN (titin): IAGP from ClinVar
- VDR (vitamin D receptor): IAGP PMID:11359741
- VWF (von Willebrand factor): IEP PMID:26705879

Further genes annotated to more specific terms (276):
AARS2, ABCC9, ACACB, ACAD9, ACE2, ACTC1, ACTN2, ADGRL4, ADM, AGK, AGL, AGT, AHR, AKAP6, AKAP9, AKT1, ALMS1, ALPK3, ANK2, ANKRD1, ASXL3, ATP5PO, ATPAF2, BAG3, BAZ1B,
BCL2, BECN1, BRAF, BUD23, CACNA1C, CACNA1D, CACNB2, CALM3, CALR3, CAPN2, CASP3, CASQ2, CASR, CAV1, CAV3, CC2D2A, CD36, CD40LG, CELSR3, CLIP2, CMA1, COA5, COA6, COL1A2, COL4A4,
CORIN, COX15, CRYAB, CS, CSRP3, CTF1, CTNNA3, CTNNB1, CTSL, CYP1A1, CYP1B1, CYP2E1, DES, DLG4, DLL4, DNAJC30, DNMT1, DSC2, DSG2, DSP, DTNA, EDN1, EIF4H, ELAC2, EMD,
ENPP1, EPHX2, ETFDH, F5, FADS2, FASN, FBXO32, FBXW4, FHL1, FHOD3, FKBP6, FKRP, FLNC, FLNC-AS1, FNIP1, FRZB, FXN, FZD3, FZD9, GAA, GATA5, GJA5, GJB3, GJD2-DT, GLA,
GTF2I, GTF2IRD1, GTPBP3, HBB, HCN4, HESX1, HEY2, HFE, HMOX1, HSPB1, HSPD1, HTR2B, ICAM1, IDH2, IGF1, IGF1R, IGHE, IL6, ILK, INS, IRF9, JPH2, JUP, KAT8, KCNE1,
KCNH2, KCNJ2, KCNJ5, KCNQ1, KCNQ2, KLHL24, KLHL41, LAMA4, LAMP2, LAT2, LDB3, LIMK1, LMNA, LOC114827850, LOC114827851, LOC126806421, LOC126806807, LOC126860794, LOC126861896, LOC126861897, LOC126861898, LOC129999660, LOX, LPL, LRP2,
LZTR1, MAP1LC3A, MAP2K2, MAP3K7, MEIS2, MHRT, MIB1, MIR208B, MIR451A, MLXIPL, MMP2, MMP9, MT-TH, MT-TI, MT-TK, MT-TL1, MTO1, MTPN, MYBPC3, MYBPHL, MYC, MYH6, MYH7, MYH7B, MYL2,
MYL3, MYL4, MYL7, MYL9, MYLK2, MYO6, MYOM1, MYOZ2, MYPN, NAA10, NAA15, NCF1, NDUFB11, NDUFS1, NDUFS2, NEBL, NEXN, NF1, NFIA, NIPBL, NKX2-5, NME1, NMNAT2, NOTCH1, NPM1,
NPPA, NPPB, NSD2, OBSCN, PCCB, PDLIM3, PEPD, PGAP3, PKD1, PKP2, PLA2G6, PLCB4, PLN, PMPCA, POLG, POMC, PRDM16, PRKAG2, PTGS2, PTH, PTPN1, PUF60, RAF1, RASSF1, RBM20,
RCC1L, RETN, RIT1, RNF123, RPL36A-HNRNPH2, RYR2, SCN5A, SCNN1B, SCO2, SGCD, SHOC2, SLC19A2, SLC20A1, SLC22A5, SLC25A4, SLC30A5, SLC9A1, SMAD6, SOS1, SPOP, SRC, TAF10, TBCA, TBX1, TBX20,
TCAP, TGFB1, TIMP2, TMEM43, TMEM70, TMPO, TNNC1, TNNI3, TNNT2, TP53, TPM1, TRAF6, TRIM63, TRMU, TRPM4, TSC2, TTN-AS1, TTR, TUBB, TXNRD2, UCN, UQCRC1, VARS2, VCL, XIRP1,
YY1

Disease: aortic valve stenosis
An aortic valve disease that is characterized by narrowing of the heart's aortic valve opening.
Identifier: DOID:1712
Synonyms: aortic stenoses; aortic stenosis; aortic valve stenoses; AS; rheumatic aortic stenosis; rheumatic aortic valve stenosis
Parent terms: is a aortic valve disease; is a Ventricular Outflow Obstruction
Child terms with annotated genes: supravalvular aortic stenosis (23); subvalvular aortic stenosis (249); Calcification of Aortic Valve (16)
